# berylliosis

Organism: Homo sapiens
Source: Alliance of Genome Resources disease annotations
Evidence codes: IAGP association of genotype and phenotype; IEP expression pattern

A pneumoconiosis that involves allergic response located in lungs caused by inhalation of beryllium compounds.

Associated genes (4):
- BTNL2 (butyrophilin like 2): implicated, IAGP PMID:17927685
- TGFB1 (transforming growth factor beta 1): implicated, IAGP PMID:17785866
- CCR5 (C-C motif chemokine receptor 5): implicated, IAGP PMID:20075058
- HMOX1 (heme oxygenase 1): marker, IEP PMID:19453654

Identifier: DOID:10322
Synonyms: beryllioses; beryllium disease; beryllium poisoning
Parent terms: is a respiratory allergy; is a pneumoconiosis
